# regulation of ketone biosynthetic process (GO:0010566)

Organism: Homo sapiens
Source: miEAA, GO Annotations indirect mature

microRNAs (1):
hsa-miR-335-5p
